positive regulation of bipolar cell growth
Schizosaccharomyces pombe, Gene Ontology annotations

Any process that activates or increases the frequency, rate or extent of bipolar cell growth, polarized growth from both ends of a cell.

Identifier: GO:0051518
Synonyms: up regulation of bipolar cell growth; up-regulation of bipolar cell growth; upregulation of bipolar cell growth
Parent terms: is a positive regulation of unidimensional cell growth; is a regulation of bipolar cell growth
Regulates: positively regulates bipolar cell growth
Aspect: biological process
Evidence codes: IMP mutant phenotype

Genes annotated directly (3):
- gef1 (RhoGEF for Cdc42 (Gef1)): involved in, IMP PMID:31719163
- pom1 (DYRK family cell polarity protein kinase Pom1): involved in, IMP PMID:18328707; IMP PMID:9573052
- scd1 (RhoGEF Scd1): involved in, IMP PMID:31719163
